GO term: follicle-stimulating hormone activity
Species: Bos taurus
Database: Gene Ontology annotations
Description: The action characteristic of follicle-stimulating hormone (FSH), a gonadotrophic glycoprotein hormone secreted, in mammals, by the anterior pituitary gland. Upon receptor binding, FSH stimulates growth of Graafian follicles in the ovaries in females, and stimulates the epithelium of the seminiferous tubules to increase spermatogenesis.
Identifier: GO:0016913
Synonyms: follicle stimulating hormone activity; follitropin activity; FSH activity
Parent terms: is a hormone activity
Aspect: molecular function
Evidence codes: IEA electronic annotation; ISS sequence or structural similarity

Genes annotated directly (2):
- FSHB (follicle stimulating hormone subunit beta): enables, ISS; IEA
- CGA (glycoprotein hormones, alpha polypeptide): enables, ISS
